formate biosynthetic process
Macaca mulatta, Gene Ontology annotations

The chemical reactions and pathways resulting in the formation of formate, also known as methanoate, the anion HCOO- derived from methanoic (formic) acid.

Identifier: GO:0015943
Synonyms: formate anabolism; formate biosynthesis; formate formation; formate synthesis; formic acid biosynthesis; formic acid biosynthetic process
Parent terms: is a formate metabolic process; is a monocarboxylic acid biosynthetic process
Aspect: biological process
Evidence codes: IEA electronic annotation

Genes annotated directly (3):
- MTHFD1L (methylenetetrahydrofolate dehydrogenase (NADP+ dependent) 1 like): involved in, IEA
- SHMT2 (serine hydroxymethyltransferase 2): involved in, IEA
- MTHFD2 (methylenetetrahydrofolate dehydrogenase (NADP+ dependent) 2, methenyltetrahydrofolate cyclohydrolase): involved in, IEA
